FENOXYCARB
Homo sapiens, DSigDB

Evidence: PubChem bioassay activity

Targets (5):
- AR (androgen receptor): Potency 34.6654 uM; Potency 54.4827 uM
- ESR1 (estrogen receptor 1): Potency 38.8952 uM; Ratio Potency (uM) 43.6412 uM; ER Potency (uM) 57.711 uM; Potency 61.1306 uM
- NFE2L2 (NFE2 like bZIP transcription factor 2): Ratio Potency (uM) 17.903 uM; Potency 30.6379 uM
- NR1I2 (nuclear receptor subfamily 1 group I member 2): Potency 50.1187 uM
- PPARG (peroxisome proliferator activated receptor gamma): Potency 38.8952 uM
